# increased histamine level

Organism: Mus musculus
Source: Mouse Genome Informatics, Mammalian Phenotype annotations of single-gene genotypes

increase in the amount of histamine, an amine derived from the decarboxylation of histidine that is involved in local immune responses, in regulating physiological function in the gut, and that acts as a neurotransmitter for the brain, spinal cord, and uterus; histamine is involved in the inflammatory response and has a central role as a mediator of itching

Genes whose perturbation gives this phenotype (1):
- Hnmt (histamine N-methyltransferase): Hnmt<tm1a(KOMP)Wtsi>/Hnmt<tm1a(KOMP)Wtsi> PMID:29162912

Further genes annotated to more specific terms (1):
- Rabgef1 (RAB guanine nucleotide exchange factor (GEF) 1)

Identifier: MP:0030755
Parent terms: is a abnormal histamine level
Child terms with annotated genes: increased circulating histamine level (1)
